CLK4 (CDC like kinase 4)
Homo sapiens, KEA3, BioGRID 2021 library

Content: binding partners from BioGRID

Interacting proteins (22):
AHCYL2, CLASRP, ESR1, JMJD6, KPNA1, KRTAP10-3, KRTAP10-6, KRTAP10-7, KRTAP10-8, KRTAP10-9, LNX1, MOV10, PIM2, RASA4, RGMA, RNF181, SRPK1, SRRM2, SRRM4, SUB1, UBL5, ZC3H18
